Signature: Lymphoma_Satoh05_30genes_Tcells
Species: Homo sapiens
Database: GeneSigDB
Description: Table 2 Top 30 genes expressed differentially in T cells between MS and controls The genes were categorized into the group of apoptosis signaling-related genes  when their involvement in regulation of apoptosis was identified through computerized searches in PubMed.
Tissue: Lymphoma
Study organism: Human
Platform: Custom cDNA Array
Source paper: PMID 15755681, Table21

Genes (29):
- ATP6V1B2 (ATPase H+ transporting V1 subunit B2)
- CHST4 (carbohydrate sulfotransferase 4)
- ERBB4 (erb-b2 receptor tyrosine kinase 4)
- TCF21 (transcription factor 21)
- ZEB1 (zinc finger E-box binding homeobox 1)
- TOP1 (DNA topoisomerase I)
- ZNF354A (zinc finger protein 354A)
- TNFSF10 (TNF superfamily member 10)
- NR4A2 (nuclear receptor subfamily 4 group A member 2)
- DAXX (death domain associated protein)
- CREB1 (cAMP responsive element binding protein 1)
- HSPA1A (heat shock protein family A (Hsp70) member 1A)
- COX15 (cytochrome c oxidase assembly factor COX15)
- BAG1 (BAG cochaperone 1)
- GABPB1 (GA binding protein transcription factor subunit beta 1)
- CYP1A2 (cytochrome P450 family 1 subfamily A member 2)
- MYC (MYC proto-oncogene, bHLH transcription factor)
- MAPK1 (mitogen-activated protein kinase 1)
- HLTF (helicase like transcription factor)
- TPST2 (tyrosylprotein sulfotransferase 2)
- SLC35A1 (solute carrier family 35 member A1)
- ITGB1 (integrin subunit beta 1)
- CHST2 (carbohydrate sulfotransferase 2)
- CCR5 (C-C motif chemokine receptor 5)
- CDC16 (cell division cycle 16)
- RGS14 (regulator of G protein signaling 14)
- PTPN6 (protein tyrosine phosphatase non-receptor type 6)
- PARP1 (poly(ADP-ribose) polymerase 1)
- TSC22D1 (TSC22 domain family member 1)
